Organism: Bos taurus
Source: Gene Ontology annotations
Aspect: molecular function
Evidence codes: IDA direct assay

Genes annotated directly (1):
- TMSB4 (thymosin beta-4-like): enables, IDA PMID:1447300

GO term: actin monomer sequestering activity
Binding to an actin monomer to prevent it from interacting with other partners or to inhibit its localization to the area of the cell or complex where it is active.
Identifier: GO:0003788
Parent terms: is a protein sequestering activity
